Disease: nuclear type mitochondrial complex I deficiency 25
Species: Xenopus laevis
Database: Alliance of Genome Resources disease annotations
Description: A nuclear type mitochondrial complex I deficiency that has material basis in homozygous and compound heterozygous mutation in the NDUFB3 gene on chromosome 2q33.1.
Identifier: DOID:0112067
Synonyms: MC1DN25
Parent terms: is a autosomal recessive disease; is a nuclear type mitochondrial complex I deficiency
Evidence codes: IEA electronic annotation

Associated genes (2):
- ndufb3.L (NADH:ubiquinone oxidoreductase subunit B3 L homeolog): implicated via orthology, IEA based on NDUFB3 (Hsa)
- ndufb3.S (NADH:ubiquinone oxidoreductase subunit B3 S homeolog): implicated via orthology, IEA based on NDUFB3 (Hsa)
